PFOCR Pathways 2023
Organism: Homo sapiens
Source: Enrichr
Each entry lists genes read from a pathway figure of a published paper.

NOTCH3, NOTCH4, NOTCH1, NOTCH2, DLL1 (PMC8106838 F2)
MLST8, CUL1, DEPTOR, MTOR, SKP1 (PMC7451686 F1)
MYD88, JUN, TOLLIP, TRAF6, FOS, PI3, IRAK4, TAB2 (PMC2533786 F9)
MAVS, TRAF6, IRF3, TRAF3, IRF7, TANK (PMC5932347 F1)
CYP17A1, STS, CYP11A1, CYP11B2, CYP11B1 (PMC4906842 F2)
TEC, PPIA, BAD, MAK, CILK1 (PMC4907806 F3)
ZFPM1, HHEX, RUNX1, ERG, GATA2, SMAD6, GATA1 (PMC4908334 F5)
SOCS3, STAT3, PDE3B, GRB2, JAK2 (PMC4166933 F1)
MYD88, MAVS, IRF3, IRF8, TLR9, IRF7, TLR7 (PMC4909106 F4)
TLR2, MYD88, TLR9, S100B, TLR3 (PMC3053348 F7)
EEF2K, RHEB, TSC2, TSC1, EEF2 (PMC4910040 F1)
SCD, TEF, CENPK, ENG, HADH, HK2 (PMC4910072 F2)
C9orf72, VCP, TBK1, CHMP2B, WDR41, TMEM106B (PMC4910530 F1)
RB1, FZD3, APC, GMPR, DHX38 (PMC4911360 F11)
IL9, BCL2, MSH2, CCR4, ELK4, FGFR2 (PMC4911360 F14)
IL6, IL15, STAT3, IGF1, JAK2 (PMC4911365 F3)
SDS, DAP, AUH, SMS-PS, SMS, MET (PMC6356823 F2)
CD53, CD63, CD82, CD81, DROSHA (PMC4912847 F1)
VAMP7, RAB9A, RAB32, TYRP1, RAB38, TYR (PMC4914023 F1)
ROCK1, ROCK2, RAC1, EGFR, CDC42 (PMC4914279 F8)
RHEB, PTEN, TSC2, TSC1, MTOR, PML (PMC2677410 F2)
MTNR1B, AANAT, MTNR1A, ASMT, ADRB1 (PMC4915567 F1)
TLR2, TLR1, TRAF6, TLR9, TLR6, TLR4 (PMC4916003 F1)
TG, SLC38A1, LPL, GLCE, SLC1A5 (PMC7948516 F1)
IGFBP3, IGF1, IGF2, IGF1R, MDM2 (PMC4917523 F4)
ACLY, LDHA, CPT2, FASN, ME1, HK2 (PMC4917665 F2)
MYD88, IRF5, IRF3, IRF7, TLR4 (PMC4917669 F4)
MMP7, SMAD4, CDH1, SIRT2, SIRT4 (PMC4917709 F2)
CYP27A1, CYP11A1, HSD17B7, CYP46A1, CYP7A1 (PMC4917857 F7)
LYN, BCR, SYK, CCL4, BTK, CCL3, MTOR (PMC4918232 F1)
LYN, BCR, CD79A, SYK, BTK, MTOR (PMC4918232 F2)
PER2, EPO, BMP2, SOX9, HIF1A, BMAL1, NPAS2, RUNX2 (PMC3827622 F5)
CASP8, MAVS, CASP9, IRF3, CASP3, IRF7 (PMC4918391 F2)
APC, CDH1, NET1, SWI5, CIB2, CDC20 (PMC491841 F1)
SFRP2, GSK3B, NOTCH2, APC, DUSP2, HES1, DKK2, RUNX2 (PMC4918597 F2)
IRS1, OPA1, MFN2, UCP1, GHSR (PMC4298363 F7)
KCNJ5, MC2R, CYP11B2, ARMC5, CYP11B1, ATP2B3, ATP1A1 (PMC4921457 F1)
ATF2, ATF3, RAC1, EIF2A, ATF4, CDC42 (PMC2786873 F9)
BCR, COIL, GAB2, MTOR, SKP2, JAK2 (PMC4922205 F2)
LDHA, GSR, ALDOC, GLRX, PGD, HK2 (PMC3500850 F4)
